MEDAG (Homo sapiens): relations recorded in curated interaction databases

MEDAG interacts with ATPAF2 (IntAct/BioGRID) [PMID 32296183]; CATIP (IntAct/BioGRID) [PMID 32296183]; HSP90B1 (IntAct/BioGRID) [PMID 30021884]; SYNJ2BP (IntAct/BioGRID) [PMID 32296183]; TOLLIP (IntAct/BioGRID) [PMID 32296183]; TRAF6 (IntAct) [PMID 17353931].